Gene list: endocytic vesicle
Species: Homo sapiens
Database: Harmonizome dataset GO Cellular Component Annotations 2023
Description: A membrane-bounded intracellular vesicle formed by invagination of the plasma membrane around an extracellular substance. Endocytic vesicles fuse with early endosomes to deliver the cargo for further sorting. (Gene Ontology, GO_0030139)
Link: http://amigo.geneontology.org/amigo/term/GO:0030139
Set type: cellular component
Association: gene-cellular component associations from curated gene annotations
Measurement: association by literature curation

Genes (197):
AP2B1, AP2S1, GRIA3, RAB11FIP4, CD9, SFTPD, F3, SCARB2, NOSTRIN, HLA-DQA2, CLTA, SH3KBP1, CLCN3, ZDHHC5, STAM2, ARRB2, UBA52, ARF6, PLD4, GNAO1, RAB17, TNFRSF25, DNM2, HSP90B1, MSR1,
SFTPA1, HPX, HYAL2, RAB11FIP5, RIN1, RALA, NOD2, HSPH1, SFTPB, RAB5B, RAB35, WNT7B, CAMK2A, VAMP7, CSF3, MYO1E, RAB8A, MDM2, APOA1, PICK1, WNT5A, AMOT, DLG4, STAB2, PICALM,
HLA-DQA1, CUBN, CLTC, CLTB, CD207, STX12, ENTPD7, RAB7A, GRIA4, SAA1, GOLIM4, HLA-DRB1, DVL2, RAB39A, ABCD1, CTLA4, RAB11FIP3, CACNG4, HP, HYOU1, HLA-DRB4, CSF3R, EHD3, WNT4, VPS9D1,
EHD1, HBB, RAB23, AP2M1, PTCH1, SMO, RIN3, CAMK2D, FLOT2, LMBRD1, MPEG1, HLA-DRB5, RAB20, PLD1, HBEGF, TIRAP, HEATR5B, WNT3A, MYO6, AVPR2, CACNG8, STX7, AP2A2, DPP4, RAPGEF2,
AVPR1A, CLTCL1, HCLS1, WNT7A, APOE, RINL, HEATR5A, CAV1, RAB38, SCIMP, MARCO, GAPVD1, RAB31, RIN2, SYT11, AP2A1, SCARB1, ANXA11, ITGAV, ECPAS, WNT3, WNT6, WNT5B, RAB5A, HLA-DPA1,
CALR, DYSF, RABEP1, RAB13, CAMK2G, HLA-DQB2, CACNG3, COLEC12, GPR161, STAB1, CORO1A, RAB7B, SPARC, ACE2, SFTPA2, VPS11, LPAR1, APOB, HLA-DRA, RAB22A, SCGB3A2, RAB14, OCRL, SFTA3, ITGB5,
NOS3, RAB11B, HSP90AA1, SPHK1, HBA1, MTSS1, RPS27A, NLGN3, SCARF1, RABGEF1, RAB34, CD74, FMNL1, RAB9B, RAB43, CTSL, EHD4, RAB9A, CD163, RAPGEF6, RAB32, WLS, UBB, SRGAP3, HLA-DRB3,
RAB8B, WNT1, CTSS, PDIA3, EHD2, CACNG2, DAB2IP, CAMK2B, CEMIP, GRIA1, ABCA1, RAB11A, WASL, CD36, CTTN, LYN, IGF2R, GRIA2, LPAR2, LRP1, SFTPC, MTOR
